loop of Henle development
Sus scrofa, Gene Ontology annotations

The process whose specific outcome is the progression of the loop of Henle over time, from its formation to the mature structure. The loop of Henle is a nephron tubule that connects the proximal convoluted tubule to the distal convoluted tubule.

Identifier: GO:0072070
Synonyms: intermediate tubule development
Parent terms: is a nephron tubule development
Child terms with annotated genes: ascending thin limb development (3); descending thin limb development (1); specification of loop of Henle identity (4); metanephric loop of Henle development (4)
Aspect: biological process
Evidence codes: IEA electronic annotation

Genes annotated directly (2):
- DLL1 (delta like canonical Notch ligand 1): involved in, IEA
- JAG1 (jagged canonical Notch ligand 1): involved in, IEA

Further genes annotated to more specific terms (8):
AQP1, IRX2, POU3F3, PKD1, IRX1, HES5, IRX3, UMOD
